regulation of cell morphogenesis (GO:0022604)
Caenorhabditis elegans, WormEnrichr library GO Biological Process GeneRIF Predicted zscore

Set type: genes predicted for the term from their co-expression with genes already linked to it

Genes (200):
grdn-1, ldb-1, pis-1, plx-2, swsn-4, jmjd-3.1, toca-1, W04A8.4, ceh-44, citk-1, dpy-21, dip-2, igcm-3, cht-1, crb-1, col-121, cbp-1, din-1, ebax-1, syd-2, F20C5.6, mig-15, hmp-1, mig-10, F59C12.3,
scd-1, C16H3.3, C05E11.3, F53B3.5, coh-1, lgl-1, pxd-1, set-16, atg-2, wnk-1, ddr-2, sto-1, csk-1, alg-2, dpy-17, lin-17, lron-11, mig-38, lit-1, clec-78, gei-4, cfz-2, dex-1, mbk-2, zoo-1,
vab-3, unc-44, fbxc-51, F14B4.1, ttyh-1, dsh-1, cam-1, pbrm-1, cls-3, nhr-25, bet-2, hbl-1, cdh-3, unc-84, daf-19, Y39G10AR.11, swsn-7, dlg-1, ptp-3, F46H5.4, cdh-9, sop-2, ain-2, sam-10, unc-70,
ztf-6, ifa-3, cnt-2, pkn-1, pqn-15, sax-3, fbxc-40, ncam-1, T26C12.3, lin-66, pqn-41, nlr-1, arrd-4, daf-1, sup-26, ten-1, K09F5.6, epc-1, ajm-1, epg-7, unc-40, let-526, syd-9, T24B8.3, hmg-1.2,
bed-2, sup-37, let-418, unc-5, C33D9.5, K10C3.4, gldi-4, Y49A10A.2, EEED8.15, F31A3.5, egl-46, T09B4.5, syg-1, ceh-6, osg-1, pop-1, faxc-1, dpy-22, tsp-17, lam-3, hmr-1, efn-4, ncx-3, vav-1, cst-1,
rig-1, nsy-1, gei-8, vab-1, dgn-1, tam-1, eya-1, kal-1, ceh-20, atf-6, chd-3, B0228.6, mel-11, bet-1, nab-1, skr-21, aat-3, F47G4.4, inx-3, dpy-27, fmi-1, F52G3.1, pqn-65, chdp-1, C05D9.7,
flcn-1, K01A2.3, let-19, sor-1, chts-1, R09E10.5, C52B9.8, cdh-4, ceh-58, magi-1, afd-1, madd-2, Y64G10A.7, F33E2.5, sma-1, egl-27, gogo-1, set-19, jac-1, rig-4, hst-3.2, Y75B8A.6, baz-2, hrpr-1, zag-1,
ced-11, miz-1, chd-7, sdn-1, ZK287.1, pqn-80, spat-3, syg-2, W03G11.4, hpk-1, mec-8, myrf-2, spc-1, cdc-25.2, tol-1, mab-20, lin-59, tres-1, pha-4, C06B8.7, zfp-1, lrch-1, src-1, swsn-1, elks-1
